GO term: myosin VI light chain binding
Species: Sus scrofa
Database: Gene Ontology annotations
Description: Binding to a light chain of a myosin VI complex.
Identifier: GO:0070856
Parent terms: is a myosin light chain binding; is a myosin VI binding
Aspect: molecular function
Evidence codes: IEA electronic annotation

Genes annotated directly (1):
- IQGAP3 (IQ motif containing GTPase activating protein 3): enables, IEA
